Organism: Homo sapiens
Source: Enrichr library Rare Diseases AutoRIF Gene Lists
Set type: genes associated with a disease
Resource: https://amp.pharm.mssm.edu/geneshot/

Genes (10):
CCR2, CCR5, PICALM, TOMM40, HMGCR, TNF, BIN1, APOE, TLR2, ESR1

Gene set: Alzheimer disease type 2
